Organism: Sus scrofa
Source: Gene Ontology annotations
Aspect: biological process
Evidence codes: IEA electronic annotation

Genes annotated directly (2):
- DLX3 (distal-less homeobox 3): involved in, IEA
- RHBDF2 (rhomboid 5 homolog 2): involved in, IEA

GO term: hair follicle cell proliferation
The multiplication or reproduction of hair follicle cells, resulting in the expansion of a cell population.
Identifier: GO:0071335
Parent terms: is a cell population proliferation
